primary ciliary dyskinesia 53
Mus musculus, Alliance of Genome Resources disease annotations

A primary ciliary dyskinesia characterized by randomization of the left-right body asymmetry and respiratory symptoms that has material basis in homozygous mutation in the CLXN gene on chromosome 8q11.

Identifier: DOID:0070766
Synonyms: CILD53
Parent terms: is a autosomal recessive disease; is a primary ciliary dyskinesia
Evidence codes: IEA electronic annotation

Associated genes (1):
- Clxn (calaxin): implicated via orthology, IEA based on CLXN (Hsa)
